familial erythrocytosis 2
Homo sapiens, Rat Genome Database disease ontology annotations

A primary polycythemia that has material basis in homozygous or compound heterozygous mutation in the VHL gene (608537) on chromosome 3p25.

Identifier: DOID:0060474
Synonyms: autosomal recessive benign erythrocytosis; Chuvash erythromatosis; Chuvash polycythemia; Chuvash type polycythemia; ECYT2; familial erythrocytosis 2, autosomal recessive
Parent terms: is a autosomal recessive disease; is a primary polycythemia
Evidence codes: EXP inferred from experiment; IAGP association of genotype and phenotype; ISO sequence orthology; ISS sequence or structural similarity

Genes annotated directly (3):
- LOC107303340: IAGP from ClinVar PMID:28492532
- JAK2 (Janus kinase 2): ISO PMID:21685897
- VHL (von Hippel-Lindau tumor suppressor): EXP from CTD; IAGP from OMIM; IAGP from ClinVar PMID:10102622; 86 more
